retrograde protein transport, ER to cytosol
Homo sapiens, Gene Ontology annotations

The directed movement of unfolded or misfolded proteins from the endoplasmic reticulum to the cytosol through the translocon.

Identifier: GO:0030970
Synonyms: protein dislocation from ER; protein retrotranslocation, ER to cytosol; retrograde protein transport, endoplasmic reticulum to cytosol
Parent terms: is a protein transport; part of ERAD pathway
Aspect: biological process
Evidence codes: IBA biological aspect of ancestor; IDA direct assay; IEA electronic annotation; IMP mutant phenotype

Genes annotated directly (19):
- AFG2B (AAA ATPase AFG2B): involved in, IBA
- AUP1 (AUP1 lipid droplet regulating VLDL assembly factor): involved in, IMP PMID:25660456
- BCAP29 (B cell receptor associated protein 29): involved in, IBA
- BCAP31 (B cell receptor associated protein 31): involved in, IBA
- DERL1 (derlin 1): acts upstream of or within, IMP PMID:15215855 | involved in, IDA PMID:15215856; IMP PMID:25660456
- DERL2 (derlin 2): involved in, IMP PMID:16449189
- FAF2 (Fas associated factor family member 2): involved in, IMP PMID:25660456
- HERPUD1 (homocysteine inducible ER protein with ubiquitin like domain 1): involved in, IMP PMID:25660456
- HM13 (histocompatibility minor 13): involved in, IMP PMID:25239945
- HSP90B1 (heat shock protein 90 beta family member 1): involved in, IMP PMID:25660456
- NPLOC4 (NPL4 homolog, ubiquitin recognition factor): involved in, IMP PMID:25660456; IEA
- RHBDD1 (rhomboid domain containing 1): involved in, IEA
- SEC61B (SEC61 translocon subunit beta): involved in, IMP PMID:17215517
- SEL1L (SEL1L adaptor subunit of SYVN1 ubiquitin ligase): involved in, IMP PMID:25660456
- SELENOS (selenoprotein S): involved in, IDA PMID:15215856; IBA
- SYVN1 (synoviolin 1): involved in, IMP PMID:25660456
- TMEM129 (transmembrane protein 129, E3 ubiquitin ligase): involved in, IMP PMID:24807418
- UFD1 (ubiquitin recognition factor in ER associated degradation 1): involved in, IMP PMID:25660456; IEA
- VCP (valosin containing protein): involved in, IDA PMID:15215856; IMP PMID:25660456; IBA; IEA
